ZFAND2A
Homo sapiens, miEAA, NPInter mature

microRNAs (7):
- hsa-miR-134-5p
- hsa-miR-147b-3p
- hsa-miR-154-3p
- hsa-miR-3118
- hsa-miR-409-5p
- hsa-miR-582-3p
- hsa-miR-615-3p
